Phenotype: normal growth on cilofungin
Species: Schizosaccharomyces pombe
Database: PomBase single-locus phenotype annotations
Description: A phenotype in which vegetative cell population growth is normal (i.e. indistinguishable from wild type) in a medium containing cilofungin.
Identifier: FYPO:0002160
Synonyms: normal cell population growth in presence of cilofungin; normal cell population growth on cilofungin; normal vegetative cell population growth on cilofungin
Parent terms: is a normal vegetative cell population growth

Genes whose perturbation gives this phenotype (1):
- pck2 (protein kinase C Pck2): pck2::LEU2 (disruption, Not assayed or wild type, cell growth assay) PMID:10504305
